# ceramide transporter activity

Organism: Homo sapiens
Source: miEAA, miRPathDB GO Molecular function mature

microRNAs (1):
- hsa-miR-34b-3p
